# 2-HEPTANONE

Organism: Homo sapiens
Source: DSigDB
Evidence: PubChem bioassay activity

Targets (1):
- HSPB1 (heat shock protein family B (small) member 1): Ratio Potency (uM) 16.402 uM
